Relations of Homo sapiens SNORD36C in curated interaction databases, through Pathway Commons

SNORD36C interacts with SIRT7 (BioGRID) [PMID 26867678].